# SPON1

Organism: Homo sapiens
Source: miEAA, NPInter mature

microRNAs (12):
- hsa-miR-10a-3p
- hsa-miR-1244
- hsa-miR-1286
- hsa-miR-142-3p
- hsa-miR-223-3p
- hsa-miR-3174
- hsa-miR-548i
- hsa-miR-548k
- hsa-miR-548n
- hsa-miR-581
- hsa-miR-643
- hsa-miR-655-3p
